# CILOSTAZOL

Organism: Homo sapiens
Source: Harmonizome dataset DGIdb Drug Targets 2026
Set type: drug
Association: protein-drug associations by data aggregation and curation
Measurement: association by data aggregation

A lactam that is 3,4-dihydroquinolin-2(1H)-one in which the hydrogen at position 6 is substiuted by a 4-(1-cyclohexyl-1H-tetrazol-5-yl)butoxy group. (Chemical Entities of Biological Interest Ontology, CHEBI_31401)

Genes (15):
- THBD (thrombomodulin)
- PDE3A (phosphodiesterase 3A)
- KCNE2 (potassium voltage-gated channel subfamily E regulatory subunit 2)
- PDE3B (phosphodiesterase 3B)
- KCNE1 (potassium voltage-gated channel subfamily E regulatory subunit 1)
- VEGFA (vascular endothelial growth factor A)
- CYP3A5 (cytochrome P450 family 3 subfamily A member 5)
- CSF2 (colony stimulating factor 2)
- TSHR (thyroid stimulating hormone receptor)
- CYP2C9 (cytochrome P450 family 2 subfamily C member 9)
- CYP2C19 (cytochrome P450 family 2 subfamily C member 19)
- CYP1A2 (cytochrome P450 family 1 subfamily A member 2)
- CYP2D6 (cytochrome P450 family 2 subfamily D member 6 (gene/pseudogene))
- ALDH1A1 (aldehyde dehydrogenase 1 family member A1)
- CYP3A4 (cytochrome P450 family 3 subfamily A member 4)

Link: https://dgidb.org/results?searchType=drug&searchTerms=CILOSTAZOL
